mRNA cis splicing, via spliceosome
Candida parapsilosis CDC317, Gene Ontology annotations

The joining together, after removal of an intervening sequence composed of one or more introns, of two segments of the same RNA molecule via spliceosomal catalysis to produce an mRNA composed only of exon sequences that all came from the same primary transcript.

Identifier: GO:0045292
Synonyms: nuclear mRNA cis splicing, via spliceosome
Parent terms: is a mRNA splicing, via spliceosome
Aspect: biological process
Evidence codes: IEA electronic annotation

Genes annotated directly: acts upstream of or within, IEA (13):
CPAR2_104350, CPAR2_105570, CPAR2_108080, CPAR2_206060, CPAR2_207820, CPAR2_212240, CPAR2_303140, CPAR2_403050, CPAR2_800870, DBR1, ISY1, PRP3, SLU7
